Organism: Dictyostelium discoideum
Source: Gene Ontology annotations
Aspect: biological process
Evidence codes: IBA biological aspect of ancestor

Genes annotated directly (2):
- BRIP1 (DEAD/DEAH box helicase): involved in, IBA
- DDB_G0268216 (hypothetical protein): involved in, IBA

GO term: double-strand break repair involved in meiotic recombination
The repair of double-strand breaks in DNA via homologous and nonhomologous mechanisms to reform a continuous DNA helix that contributes to reciprocal meiotic recombination.
Identifier: GO:1990918
Parent terms: is a double-strand break repair; is a meiotic cell cycle process; part of reciprocal meiotic recombination
